GO term: centriolar satellite
Species: Mus musculus
Database: Gene Ontology annotations
Description: A small (70-100 nm) cytoplasmic granule that contains a number of centrosomal proteins; centriolar satellites traffic toward microtubule minus ends and are enriched near the centrosome.
Identifier: GO:0034451
Parent terms: is a cellular anatomical structure; part of centrosome
Aspect: cellular component
Evidence codes: IBA biological aspect of ancestor; IDA direct assay; IEA electronic annotation; ISO sequence orthology; ISS sequence or structural similarity

Genes annotated directly (22):
- Bbs1 (Bardet-Biedl syndrome 1): located in, IDA PMID:27979967; IEA
- Bbs4 (Bardet-Biedl syndrome 4): located in, IDA PMID:24469809; IDA PMID:27979967; ISS; IEA; 1 more
- Bbs5 (Bardet-Biedl syndrome 5): located in, IDA PMID:27979967; IEA
- C2cd3 (C2 calcium-dependent domain containing 3): is active in, IBA | located in, IDA PMID:24469809; IEA; ISO
- Ccdc18 (coiled-coil domain containing 18): is active in, IBA | located in, ISS; IEA; ISO
- Ccdc57 (coiled-coil domain containing 57): is active in, IBA | located in, ISS; IEA; ISO
- Cep131 (centrosomal protein 131): is active in, IBA | located in, IDA (part of fibroblast) PMID:24415959; ISS; IEA; ISO
- Cep290 (centrosomal protein 290): is active in, IBA | located in, IDA (part of fibroblast) PMID:24415959; IDA PMID:24469809; IDA PMID:27979967; ISS; 2 more
- Cep72 (centrosomal protein 72): is active in, IBA | located in, IDA (part of fibroblast) PMID:24415959; IEA; ISO
- Cfap53 (cilia and flagella associated protein 53): located in, IDA (part of multiciliated epithelial cell; part of trachea epithelium; part of 9+2 motile cilium) PMID:33347437; IDA (part of node; part of 9+0 motile cilium) PMID:33347437; ISS; IEA; 1 more
- Cstpp1 (centriolar satellite-associated tubulin polyglutamylase complex regulator 1): is active in, IEA; ISO | located in, IEA; ISO
- Hook3 (hook microtubule tethering protein 3): located in, IDA PMID:20152126; IEA; ISO
- Ofd1 (OFD1, centriole and centriolar satellite protein): located in, IDA PMID:24089205; IDA PMID:24469809; IEA
- Pax2 (paired box 2): located in, ISS; ISO
- Pcm1 (pericentriolar material 1): is active in, IBA; ISO | located in, IDA PMID:10579718; IDA PMID:20152126; IDA PMID:24469809; IDA PMID:27979967; 2 more
- Pcnt (pericentrin (kendrin)): located in, ISS; ISO
- Plk1 (polo like kinase 1): located in, IDA PMID:27979967
- Saxo6 (stabilizer of axonemal microtubules 6): is active in, IBA | located in, ISO; IEA
- Sdccag8 (serologically defined colon cancer antigen 8): located in, IDA PMID:25088364
- Ssx2ip (SSX family member 2 interacting protein): is active in, IBA | located in, IDA PMID:24356449; ISS; IEA; ISO
- Wdr62 (WD repeat domain 62): is active in, IBA | located in, ISO
- Zmynd10 (zinc finger, MYND domain containing 10): is active in, IBA | located in, ISS; IEA; ISO

Genes annotated directly: located in, ISO (71):
- Agtpbp1 (ATP/GTP binding protein 1)
- Ak5 (adenylate kinase 5)
- Asap1 (ArfGAP with SH3 domain, ankyrin repeat and PH domain1)
- Braf (B-Raf proto-oncogene, serine/threonine kinase)
- C2cd5 (C2 calcium-dependent domain containing 5)
- Ccno (cyclin O)
- Cd2ap (CD2-associated protein)
- Cd86 (CD86 antigen)
- Cdc42bpg (CDC42 binding protein kinase gamma)
- Cep162 (centrosomal protein 162)
- Cep57 (centrosomal protein 57)
- Cltc (clathrin heavy chain)
- Cntrl (centriolin)
- Cspp1 (centrosome and spindle pole associated protein 1)
- Cyld (CYLD lysine 63 deubiquitinase)
- Cyth4 (cytohesin 4)
- Dbh (dopamine beta hydroxylase)
- Ddhd2 (DDHD domain containing 2)
- Dysf (dysferlin)
- Flii (flightless I actin binding protein)
- Frmd8 (FERM domain containing 8)
- G6pd2 (glucose-6-phosphate dehydrogenase 2)
- G6pdx (glucose-6-phosphate dehydrogenase X-linked)
- Gnai1 (G protein subunit alpha i1)
- Gnai3 (G protein subunit alpha i3)
- Gpr174 (G protein-coupled receptor 174)
- Gprc5c (G protein-coupled receptor, family C, group 5, member C)
- Harbi1 (harbinger transposase derived 1)
- Ift43 (intraflagellar transport 43)
- Ift88 (intraflagellar transport 88)
- Itgb1bp1 (integrin beta 1 binding protein 1)
- Katna1 (katanin p60 (ATPase-containing) subunit A1)
- Katnip (katanin interacting protein)
- Keap1 (kelch-like ECH-associated protein 1)
- Kif5b (kinesin family member 5B)
- Klhl12 (kelch-like 12)
- Lats2 (large tumor suppressor 2)
- Lhcgr (luteinizing hormone/choriogonadotropin receptor)
- Lrif1 (ligand dependent nuclear receptor interacting factor 1)
- Map3k11 (mitogen-activated protein kinase kinase kinase 11)
- Mdm2 (MDM2 proto-oncogene)
- Mid1 (midline 1)
- Mpp1 (membrane protein, palmitoylated)
- Myof (myoferlin)
- Naa40 (N(alpha)-acetyltransferase 40, NatD catalytic subunit)
- Ncapd2 (non-SMC condensin I complex, subunit D2)
- Nlrc3 (NLR family, CARD domain containing 3)
- Nudt21 (nudix hydrolase 21)
- Ocrl (OCRL, inositol polyphosphate-5-phosphatase)
- Pacsin2 (protein kinase C and casein kinase substrate in neurons 2)
- Pdia6 (protein disulfide isomerase associated 6)
- Podxl (podocalyxin-like)
- Ptpn23 (protein tyrosine phosphatase, non-receptor type 23)
- Pxk (PX domain containing serine/threonine kinase)
- Rab11fip3 (RAB11 family interacting protein 3 (class II))
- Rab11fip5 (RAB11 family interacting protein 5 (class I))
- Rab8a (RAB8A, member RAS oncogene family)
- Rabl6 (RAB, member RAS oncogene family-like 6)
- Rbm39 (RNA binding motif protein 39)
- Rpp25 (ribonuclease P/MRP 25 subunit)
- Rrm1 (ribonucleotide reductase M1)
- Ska1 (spindle and kinetochore associated complex subunit 1)
- Slc1a5 (solute carrier family 1 (neutral amino acid transporter), member 5)
- Sntb2 (syntrophin, basic 2)
- Tacc3 (transforming, acidic coiled-coil containing protein 3)
- Taf1d (TATA-box binding protein associated factor, RNA polymerase I, D)
- Tap1 (transporter 1, ATP-binding cassette, sub-family B (MDR/TAP))
- Ubn1 (ubinuclein 1)
- Wdr13 (WD repeat domain 13)
- Ythdf2 (YTH N6-methyladenosine RNA binding protein 2)
- Zbed6 (zinc finger, BED type containing 6)

Genes annotated directly: located in, IEA; ISO (31):
- Aldob (aldolase B, fructose-bisphosphate)
- Cenpu (centromere protein U)
- Cep68 (centrosomal protein 68)
- Exoc7 (exocyst complex component 7)
- Fam184a (family with sequence similarity 184, member A)
- Flot1 (flotillin 1)
- Fnip2 (folliculin interacting protein 2)
- Ift74 (intraflagellar transport 74)
- Kirrel2 (kirre like nephrin family adhesion molecule 2)
- Krt18 (keratin 18)
- Lrrc49 (leucine rich repeat containing 49)
- Mib1 (MIB E3 ubiquitin protein ligase 1)
- Micall1 (microtubule associated monooxygenase, calponin and LIM domain containing -like 1)
- Nek1 (NIMA (never in mitosis gene a)-related expressed kinase 1)
- Nek6 (NIMA (never in mitosis gene a)-related expressed kinase 6)
- Nr0b1 (nuclear receptor subfamily 0, group B, member 1)
- Patj (PATJ, crumbs cell polarity complex component)
- Pibf1 (progesterone immunomodulatory binding factor 1)
- Pik3r5 (phosphoinositide-3-kinase regulatory subunit 5)
- Pja2 (praja ring finger ubiquitin ligase 2)
- Prkcq (protein kinase C, theta)
- Ptpn20 (protein tyrosine phosphatase, non-receptor type 20)
- Rab11a (RAB11A, member RAS oncogene family)
- Rassf7 (Ras association (RalGDS/AF-6) domain family (N-terminal) member 7)
- Spag5 (sperm associated antigen 5)
- Spag9 (sperm associated antigen 9)
- Tln1 (talin 1)
- Tmem63a (transmembrane protein 63a)
- Trappc14 (trafficking protein particle complex 14)
- Trat1 (T cell receptor associated transmembrane adaptor 1)
- Tubg2 (tubulin, gamma 2)

Genes annotated directly: located in, ISS; IEA; ISO (12):
Ccdc112 Odf2l Tex9 Wdr90 Pard6a Cep20 Mcrs1 Dzip1 Ccdc61 Ccdc66 Tbc1d31 Cfap263

Genes annotated directly: is active in, IBA | located in, IEA; ISO (4):
Knstrn, Ccdc14, Ccdc13, 4933427D14Rik

Genes annotated directly: located in, IEA (7):
Ccdc15 Cep63 Bbs9 Tpgs2 Bbs2 Bbs7 Ttc8
